Organism: Homo sapiens
Source: Gene Ontology annotations
Aspect: biological process
Evidence codes: IDA direct assay; IEA electronic annotation; IMP mutant phenotype

Genes annotated directly (2):
- DDR1 (discoidin domain receptor tyrosine kinase 1): involved in, IMP PMID:12065315; IEA
- VTN (vitronectin): involved in, IDA PMID:8837777

GO term: smooth muscle cell-matrix adhesion
The binding of a smooth muscle cell to the extracellular matrix via adhesion molecules.
Identifier: GO:0061302
Parent terms: is a cell-matrix adhesion
